fas
Homo sapiens, Harmonizome dataset Phosphosite Textmining Biological Term Annotations

Fas cell surface death receptor. The protein encoded by this gene is a member of the TNF-receptor superfamily. This receptor contains a death domain. It has been shown to play a central role in the physiological regulation of programmed cell death, and has been implicated in the pathogenesis of various malignancies and diseases of the immune system. The interaction of this receptor with its ligand allows the formation of a death-inducing signaling complex that includes Fas-associated death domain protein (FADD), caspase 8, and caspase 10. The autoproteolytic processing of the caspases in the complex triggers a downstream caspase cascade, and leads to apoptosis. This receptor has been also shown to activate NF-kappaB, MAPK3/ERK1, and MAPK8/JNK, and is found to be involved in transducing the proliferating signals in normal diploid fibroblast and T cells. Several alternatively spliced transcript variants have been described, some of which are candidates for nonsense-mediated mRNA decay (NMD). The isoforms lacking the transmembrane domain may negatively regulate the apoptosis mediated by the full length isoform. [provided by RefSeq, Mar 2011] (NCBI Entrez Gene Database, 355)

Set type: biological term
Association: protein-biological term associations by occurrence of biological term in abstracts of publications describing phosphosite on protein
Measurement: association by text-mining

Genes (58):
STAT1, USF1, CASP6, STAT3, SRC, NFKB1, CTTN, BCL2, IRF8, FOXO3, MAP3K5, TP53, FAS, MMP14, CDK1, ATR, STK11, TRPM7, JUN, TRIP6, RBM17, ATF2, PRKAA2, PXN, CEACAM1,
DAXX, CAV1, NOL3, MAX, MAPK3, MAPK8, DAPK2, MAPK14, FADD, PTK2, KRT18, PRKAA1, VCL, H2BC27P, PNPLA2, BCAR1, MAPK1, CREB1, RB1, KRT8, MAPKAPK2, ACACA, IL6ST, AKT1, PIP5K1C,
FASN, LPXN, ATM, ROCK2, DNM2, PRL, NFKBIA, CDK11B
